# PMC10243915-uxad037 Suppl Supplementary Table s1a.pdf-83-ZNF134 ZNF134

Organism: Homo sapiens
Source: Enrichr library Rummagene transcription factors
Set type: gene sets mined from supplementary tables of open-access papers
Resource: https://rummagene.com/

Genes (28):
HIGD2B, H2BC5, TPM2, BTBD6, CORO1A, LCK, HIGD2A, CAMK4, CIB2, ENTPD5, STON1-GTF2A1L, STON1, STK10, CCDC110, FKBP5, HPSE, EID2, BORA, LARP7, ARHGAP30, PHIP, REEP4, S100B, HNRNPA2B1, CNPY2,
HMGN2, RCN1, CRYL1

Study: PMC10243915
